microRNA set: mt-Nd6
Species: Mus musculus
Database: miEAA, NPInter mature

microRNAs (2):
- mmu-miR-146a-5p
- mmu-miR-146b-3p
